Chromosome 7
Gallus gallus, miEAA, miRBase Chromosomes mature

microRNAs (34):
- gga-miR-1591-5p
- gga-miR-128-1-5p
- gga-miR-1591-3p
- gga-miR-1812-5p
- gga-miR-1812-3p
- gga-miR-7473-3p
- gga-miR-6546-3p
- gga-miR-1599
- gga-miR-1788-3p
- gga-miR-1c
- gga-miR-6624-3p
- gga-miR-375
- gga-miR-1659
- gga-miR-7473-5p
- gga-miR-1582
- gga-miR-10b-3p
- gga-miR-6546-5p
- gga-miR-1733
- gga-miR-1553-5p
- gga-miR-26a-2-5p
- gga-miR-3530-5p
- gga-miR-128-3p
- gga-miR-1694
- gga-miR-7474-5p
- gga-miR-1845
- gga-miR-1713
- gga-miR-1553-3p
- gga-miR-1559-5p
- gga-miR-3530-3p
- gga-miR-10b-5p
- gga-miR-1559-3p
- gga-miR-1788-5p
- gga-miR-6691-5p
- gga-miR-7474-3p
